GO Biological Process Annotations
Organism: Homo sapiens
Source: Harmonizome
curated annotations of genes with biological processes

## negative regulation of sodium ion transmembrane transporter activity
Any process that stops, prevents or reduces the frequency, rate or extent of sodium ion transmembrane transporter activity. (Gene Ontology, GO_2000650)
Genes: ATP1A2, CAMK2D, DRD3, NEDD4L, PRKCE, NHERF1

## maintenance of protein location in t cell secretory granule
A process in which a protein is maintained in a secretory granule in a T cell and prevented from moving elsewhere. (Gene Ontology, GO_0033377)
Genes: SRGN

## positive regulation of t-helper 1 cell cytokine production
Any process that activates or increases the frequency, rate or extent of T-helper 1 cell cytokine production. (Gene Ontology, GO_2000556)
Genes: XCL1

## negative regulation of macrophage cytokine production
Any process that decreases the rate, frequency or extent of macrophage cytokine production. Macrophage cytokine production is the appearance of a chemokine due to biosynthesis or secretion following a cellular stimulus, resulting in an increase in its intracellular or extracellular levels. (Gene Ontology, GO_0010936)
Genes: IRAK3, TGFB1, TGFB2, TGFB3

## regulation of tolerance induction dependent upon immune response
Any process that modulates the frequency, rate, or extent of tolerance induction dependent upon immune response. (Gene Ontology, GO_0002652)
Genes: FOXP3

## negative regulation of adrenergic receptor signaling pathway
Any process that stops, prevents, or reduces the frequency, rate or extent of adrenergic receptor protein signaling pathway activity. An adrenergic receptor signaling pathway is the series of molecular signals generated as a consequence of an adrenergic receptor binding to one of its physiological ligands. (Gene Ontology, GO_0071878)
Genes: ADRA2A, ATP2B4, NOS1

## hemolysis in other organism involved in symbiotic interaction
The cytolytic destruction of red blood cells, with the release of intracellular hemoglobin, in one organism by another, where two organisms are in a symbiotic interaction. (Gene Ontology, GO_0052331)
Genes: ALB, C9

## regulation of canonical wnt signaling pathway involved in neural plate anterior/posterior pattern formation
Any process that modulates the rate, frequency, or extent of Wnt signaling through beta-catenin that results in the formation of the neural plate anterior/posterior pattern. (Gene Ontology, GO_0060827)
Genes: TBX18

## positive regulation of erk1 and erk2 cascade via tnfsf11-mediated signaling
Any TNFSF11-mediated signaling process that increases the rate, frequency, or extent of the ERK1 and ERK2 cascade. (Gene Ontology, GO_0071848)
Genes: TNFRSF11A, TNFSF11

## positive regulation of neutrophil mediated killing of bacterium
Any process that increases the frequency, rate or extent of the directed killing of a bacterium by a neutrophil. (Gene Ontology, GO_0070962)
Genes: F2RL1

## detection of mechanical stimulus involved in sensory perception of touch
The series of events involved in the perception of touch in which a mechanical stimulus is received and converted into a molecular signal. (Gene Ontology, GO_0050976)
Genes: KCNA1, KCNK4

## positive regulation of inositol-polyphosphate 5-phosphatase activity
Any process that increases the rate or frequency of inositol-polyphosphate 5-phosphatase activity, the catalysis of the reactions: D-myo-inositol 1,4,5-trisphosphate + H2O = myo-inositol 1,4-bisphosphate + phosphate, and 1D-myo-inositol 1,3,4,5-tetrakisphosphate + H2O = 1D-myo-inositol 1,3,4-trisphosphate + phosphate. (Gene Ontology, GO_0010925)
Genes: PLEK

## udp-n-acetylglucosamine transmembrane transport
The directed movement of UDP-N-acetylglucosamine across a membrane. (Gene Ontology, GO_1990569)
Genes: SLC35A3, SLC35B4

## negative regulation of oxidative stress-induced neuron intrinsic apoptotic signaling pathway
Any process that stops, prevents or reduces the frequency, rate or extent of oxidative stress-induced neuron intrinsic apoptotic signaling pathway. (Gene Ontology, GO_1903377)
Genes: HIF1A, NONO, PRKN, PARK7, PINK1

## positive regulation of nk t cell differentiation
Any process that activates or increases the frequency, rate or extent of natural killer T cell differentiation. (Gene Ontology, GO_0051138)
Genes: AP3B1, AP3D1, IKZF1, TGFBR2, ZBTB16

## negative regulation of synaptic vesicle transport
Any process that stops, prevents or reduces the frequency, rate or extent of synaptic vesicle transport. (Gene Ontology, GO_1902804)
Genes: BRAF, RAP1A, RAP1B

## epithelial cell apoptotic process involved in palatal shelf morphogenesis
An apoptotic process in a palatal shelf epithelial cell that contributes to the shaping of the palatal shelf. (Gene Ontology, GO_1990134)
Genes: JAG2

## negative regulation of catecholamine uptake involved in synaptic transmission
Any process that stops, prevents, or reduces the frequency, rate or extent of the directed movement of catecholamine neurotransmitters into a neuron or glial cell. (Gene Ontology, GO_0051945)
Genes: SNCA

## response to insulin-like growth factor stimulus
Any process that results in a change in state or activity of a cell or an organism (in terms of movement, secretion, enzyme production, gene expression, etc.) as a result of an insulin-like growth factor stimulus. (Gene Ontology, GO_1990418)
Genes: AKT1, XBP1

## establishment of synaptic specificity at neuromuscular junction
The biological process in which a synapse between a motor neuron and a muscle is initially formed. (Gene Ontology, GO_0007529)
Genes: CHAT, F2R, GPHN

## wound healing involved in inflammatory response
The series of events that restore integrity to damaged tissue that contribute to an inflammatory response. (Gene Ontology, GO_0002246)
Genes: CD44, HMOX1

## negative regulation of voltage-gated potassium channel activity
Genes: ANK3, KCNRG, RNF207

## negative regulation of adrenergic receptor signaling pathway involved in heart process
Any process that stops, prevents or reduces the frequency, rate or extent of a cardiac adrenergic receptor signaling pathway. (Gene Ontology, GO_1901205)
Genes: ATP2B4, NOS1

## positive regulation of blood vessel endothelial cell proliferation involved in sprouting angiogenesis
Any process that activates or increases the frequency, rate or extent of blood vessel endothelial cell proliferation involved in sprouting angiogenesis. (Gene Ontology, GO_1903589)
Genes: PPP1R16B

## positive regulation of relaxation of cardiac muscle
Any process that activates or increases the frequency, rate or extent of relaxation of cardiac muscle. (Gene Ontology, GO_1901899)
Genes: HRC

## regulation of golgi to plasma membrane cftr protein transport
Any process that modulates the frequency, rate or extent of transport of Cystic Fibrosis Transmembrane conductance Regulator (CFTR) protein from the Golgi to the plasma membrane. (Gene Ontology, GO_0042999)
Genes: GOPC

## modulation of phagocytosis in other organism involved in symbiotic interaction
Any process in which an organism modulates the frequency, rate or extent of phagocytosis, the engulfing by phagocytes of external particulate material, in a second organism, where the two organisms are in a symbiotic interaction. (Gene Ontology, GO_0052231)
Genes: ITGAV

## negative regulation of uterine smooth muscle contraction
Any process that modulates the frequency, rate or extent of uterine smooth muscle contraction. (Gene Ontology, GO_0070473)
Genes: ADRA2A, ADRA2C

## transitional one stage b cell differentiation
The process in which immature B cells from the bone marrow acquire the specialized features of T1 stage B cells in the spleen. T1 stage B cells do not express either CD23 or CD21. (Gene Ontology, GO_0002333)
Genes: ABL1

## cytoplasmic translational initiation
The process preceding formation of the peptide bond between the first two amino acids of a protein in the cytoplasm. This includes the formation of a complex of the ribosome, mRNA, and an initiation complex that contains the first aminoacyl-tRNA. (Gene Ontology, GO_0002183)
Genes: DENR, EIF2D, EIF3M, EIF4EBP1, MCTS1, RBM4

